Organism: Caenorhabditis elegans
Source: Alliance of Genome Resources disease annotations
Evidence codes: IEA electronic annotation

Associated genes (1):
- Y67D8C.22 (G_PROTEIN_RECEP_F1_2 domain-containing protein;LMBR1-like membrane protein): implicated via orthology, IEA based on clrn1 (Dre)

Further genes annotated to more specific terms (6):
abts-1, calm-1, cdh-5, hars-1, hum-6, ZK792.4

Disease: Usher syndrome
A syndrome characterized by a combination of hearing loss and visual impairment.
Identifier: DOID:0050439
Synonyms: dystrophia retinae pigmentosa dysostosis syndrome; Graefe Usher syndrome; Hallgren syndrome; retinitis pigmentosa and congenital deafness; Usher's syndrome
Parent terms: is a autosomal recessive disease; is a sensorineural hearing loss; is a retinitis pigmentosa; is a syndrome; is a Deaf-Blind Disorders
Child terms with annotated genes: Usher syndrome type 1 (4); Usher syndrome type 2 (1); Usher syndrome type 3 (2)
